Organism: Homo sapiens
Source: Probes & Drugs

Targets (5):
- PLAU (plasminogen activator, urokinase): biochemical pActivity 5.85
- PRSS1 (serine protease 1): biochemical pActivity 4.38
- PLG (plasminogen): biochemical pActivity 5.12
- PLAT (plasminogen activator, tissue type): biochemical pActivity 4.51
- F10 (coagulation factor X): biochemical pActivity 4.49

Compound: CRA_10762
